Transcription factor: ZFP69B (ZFP69 zinc finger protein B)
Species: Homo sapiens
Database: ChEA3 tissue library, adipose
Content: genes co-expressed with the factor in samples of this tissue

Co-expressed genes (300):
CKAP4, LRRC59, ELOVL4, SEC61A1, EPRS1, IKBIP, ARSJ, CALU, PYCR1, GARS1, GPX8, MINAR1, TMEM263, DEPDC7, TPBG, TARS1, SSR3, PRMT6, NUDT11, SAMD15, SERPINH1, NAT14, SEC24D, SHMT2, SLC7A1,
PRKCA, RAI14, TLCD3A, COPB2, TSPAN5, IGF2BP3, YIPF5, MTHFD2, IGF2BP2, OSTC, CBARP, FKBP10, PLIN3, LRRC42, BAG2, FKBP14, NCS1, UCK2, SPDL1, POGLUT2, SCRN1, FOXL1, DDAH1, NT5DC2, STT3A,
NSF, PDLIM4, RAB34, HSPA13, P3H1, CPLANE2, EVA1A, FN1, ULBP2, AFAP1, ANKRD34A, GPSM1, NIBAN2, POPDC3, HIF1A, C8orf48, KCTD17, VEPH1, DUX4L26, PDIA6, CLIC4, MARS1, ADAM9, TWNK, PSAT1,
SMIM13, KLF16, RELL2, NUFIP1, NIPA2, CHPF2, STEAP1B, ALDH18A1, IFNWP19, NIP7, ZNF239, P4HB, BCAT1, SLC35B2, BAX, KDELR2, DDOST, C12orf75, ERCC2, COPB1, NAB2, TNFRSF12A, FOXD1, TRAM2, CALR,
LMAN1, TOMM34, YARS1, WNT5B, IPO7, MINPP1, LTBP1, AHRR, CBS, CCNE1, ALG1L6P, RAB23, DCAF13, P3H3, ITGA5, RAN, P4HA1, CCIN, CHST10, PARPBP, METAP1, FAF2, CTPS1, MYDGF, TMED3,
UBE2Z, CANT1, DPY19L1, ARMCX2, SOX12, FANCB, PPAT, COL5A2, VARS1, EMILIN1, RIN1, TPM4, MSANTD3, MAGED1, HMGB3, TMEM171, UBFD1, NRSN2, KCTD5, SPOCK1, FAM3C2P, ZNF497, GPX7, PFN2, APCDD1L,
TWSG1, G3BP2, IGF2BP1, RAET1K, RGS7, FRMD6, BASP1, COL1A2, COLGALT1, MND1, GNPNAT1, P4HA2, P3H4, TIGAR, KCNK2, BEND6, SLC35F2, LRRC8E, SARS1, PAICS, MFAP2, PPM1AP1, ZNF425, SRP72, JPT1,
MAGED4B, WDR1, SRPK1, B3GNT9, ZNF229, COL3A1, LOXL1, SEC14L2, GALNT10, PHLDA2, MTHFD1L, CPNE7, NCDN, RAD51, TSSK5P, C8orf88, WASF1, CCDC8, ZBTB12, GPRIN1, LMNB2, CENPS, ALPK2, GOLM1, ZNF215,
ZNF560, MCFD2, GRIN2D, TUSC3, FLNC, ZNF668, TNFRSF10B, RPL22L1, PDIA4, PTK7, CREB3L1, NXN, DZIP1, LRP12, EMP3, CHEK1, NIPSNAP1, AP1S1, LRRC73, ULBP3, MAPK6, GOT2, OSBPL3, ULBP1, FSCN1,
TBL2, ABCE1, PLOD1, IARS1, AEN, CCDC78, GTF3C4, WNT5A, CKS2, TXNDC5, EMC1, MICAL2, GALNT5, S100A3, DNAAF2, CCDC74A, TSR1, SMARCA1, F2R, ARF4, THAP10, DYNLT2B, RUVBL1, XPOT, CCT6A,
TPMT, SEPTIN9, TRAF4, TENM3, ZWILCH, MAGED4, GALNT2, PLOD3, NACC1, MMP14, CDCA4, FAS, ADM2, VASN, TPM2, TRNP1, CCT2, ARCN1, PRSS12, TOR1A, DNAJC12, DBF4, SERP2, HK1, KIF3C,
REXO2, INTS13, COL6A1, FAM86JP, LRRC8D, COPG1, ELK1, RBBP8, COL7A1, SFXN1, CDK7, RPN2, SLC7A11, HCN2, MARVELD1, FHL3, SHLD3, KPNA2, CDH10, HS3ST3A1, RPL29P19, SLC38A1, TEDC2, SH3BP4, PMAIP1
